Organism: Gallus gallus
Source: Gene Ontology annotations
Aspect: molecular function
Evidence codes: IBA biological aspect of ancestor; IEA electronic annotation

Genes annotated directly (2):
- LOC417113: enables, IBA
- NOS1AP: enables, IBA; IEA

Genes annotated directly: enables, IEA (6):
- ATP2B4 (ATPase plasma membrane Ca2+ transporting 4)
- CAV1 (caveolin 1)
- CD74 (CD74 molecule)
- DMD (dystrophin)
- SLC6A4 (solute carrier family 6 member 4)
- SNTA1 (syntrophin alpha 1)

GO term: nitric-oxide synthase binding
Binding to nitric-oxide synthase.
Identifier: GO:0050998
Synonyms: NOS binding
Parent terms: is a enzyme binding
